Phospholipid Translocation (GO:0045332)
Homo sapiens, Enrichr library GO Biological Process 2026

Set type: genes annotated to a Gene Ontology biological process
Resource: http://www.geneontology.org/

Genes (38):
PLSCR4, ABCA1, ABCA7, ATP11C, SERINC3, ABCB4, ATP10D, PLSCR5, ANO6, ANO3, ATP8B1, ATP10B, CDC50A, ATP10A, SERINC5, ATP9A, ANO4, ANO5, ATP8B3, ABCB1, ABCA4, PLSCR3, PLSCR2, CDC50B, ABCC1,
ATP8A2, VDAC2, SLC66A2, MFSD2A, ATP11B, P2RX7, ATP11A, ATP8B2, ATP9B, PLSCR1, SERINC2, ATP8A1, ATP8B4
